Organism: Homo sapiens
Source: ChEA3 tissue library, upper GI
Content: genes co-expressed with the factor in samples of this tissue

Co-expressed genes (300):
TAF7L, OR10A5, RPL30P5, CYCSP52, CTB-47B11.1, HMGB1P9, VPS26BP1, SP5, RPL39P28, RP11-3B12.4, OVCH2, CORIN, TRIM68, ZNF878, SFRP2, ZIC1, LRRC73, SNHG33, GSTT1, BORCS8-MEF2B, ZNF684, ALKBH7, RP11-347J14.4, NACAP8, CTSW,
SLC7A3, KCNE5, KIAA1755, PCDHB11, RPL21P4, ZBED3, NUDT16L2P, KCTD8, CCDC102A, HIGD2A, ZNHIT6, SCCPDH, AC008155.1, TAF13, CCER2, RBM46, SYF2, PARK7, RP11-445P17.5, TBPL1, NACA4P, TBX2, EFHB, ANAPC1P1, IFTAP,
TXNDC17, LRRC28, ANKRD11, RPL5P28, GLIS1, ATPAF2, HS3ST5, WBP11, LRRC18, ZC3H7A, ATF7IP2, CBARP, GSTZ1, TBCA, RPS7P10, ANKRD26, AC159540.14, ARL11, PFDN4, HSBP1L1, PNISR, RAP1B, RPL5P15, HNRNPDL, RP11-70F11.2,
ZSCAN21, RP11-47F1.1, AC005363.9, CYP2J2, RGR, CT55, TAS2R10, RP1-99E18.2, CSPP1, POM121L1P, RP11-220I1.4, RP11-6C10.1, CHCHD6, KCNMB4, HELQ, CHIAP2, SLCO1C1, DOK5, TBCAP2, RP4-640E24.1, STOX2, HSD17B13, RERG, MT-ND3, AC006445.6,
UBXN1, CHRNE, EGFL6, CTC-479C5.12, CIRSR, ZNF90, TAFA2, RP11-483G21.3, MTMR2, STIMATE-MUSTN1, PSG5, AVEN, TWIST1, HNRNPA1P55, RP11-291L22.9, TRAM1L1, RWDD1, PLA2G10, ARID4A, CETN3, NPIPA7, AC093107.7, BCAS2P2, CA6, PFDN2,
TAC4, ELOBP1, PTPN2, SPAG8, TOMM22, RPL35A, RPL38, PDRG1, C1D, PDZD7, PTPN9, NKAIN4, CYP1A2, IKZF5, CNNM1, COL21A1, GRID1, CDC26, RPS15A, RP11-558O12.1, B3GALNT1P1, SNRNP27, RP11-134K1.2, RP11-501C14.9, RP11-244E17.1,
TEX13C, EEF1GP4, NDUFC1, SRSF11, RP11-177B4.1, RP11-50D9.1, ARL6IP6, RP11-383G6.4, CCNB3P1, PWP1, NTRK3, RNF183, MRPS18A, PRRG1, CLCN2, SLC19A1, RGS3, SERPINE2, CACNA2D1, PRXL2C, RPL10A, RP11-307N16.6, RABL2A, MYPOP, VWA5B1,
LENG9, CABP7, RNF44, HENMT1, C2orf80, SLC17A5, ABI2, YPEL1, RPL22, GPIHBP1, TSLIG2, TMEM108, NGDN, AC005086.2, KRABD5, CTC-451P13.1, PAQR6, RUNX1, PDGFD, CTC-512J12.7, CTD-2158P22.4, RPL17-C18orf32, CFAP36, ATAD1, ARMCX7P,
RPL27, HSPB2, AC004824.1, AC004824.2, RBFOX2, MCMDC2, RP11-288H12.3, MRPS21, GRIN3B, GNG10, SUB1, ITK, RPL35AP26, VWA3B, C1QTNF4, MUSTN1, DOC2A, CHMP4C, KANSL1, AC092933.3, G0S2, TTC16, RSBN1, THEM4, LYPD6,
ANKRD30B, CEACAM19, POLK, CTD-2510F5.6, NPIPA3, NT5C3A, SPEF2, MTFR1L, NPAP1P2, SULF1, C20orf96, HPCA, RP11-208P4.1, CCDC144CP, MED17, IGF2, POMP, SMIM13, SHFL, RP5-966M1.6, SULT1C4, SLC6A4, NDST4, CFAP52, UTP14C,
TEFM, TVP23C, LYSET, SH2D6, MTND4P30, DZIP1, MOCS2, FGF18, FZD7, CEP290, ZNF20, NUDT17, CDRT4, MRFAP1, KDM5A, TFR2, RP11-193E15.4, R3HDM2P2, RPLP2P1, PDE11A, GUSBP5, ZNF829, BIVM, RP11-468E2.4, COX6B2,
RP11-592N21.1, TRAPPC2L, FKBP2, DYNLT4, TATDN3, FMO3, AP000361.2, NPTXR, UQCRQ, PSPN, TRIM23, FAM227A, NOSIP, GSDMA, DNAAF10, CYP3A43, RP11-58E21.1, RP11-437B10.1, ZNF510, MACO1, RPL31P11, ZNF711, TSC22D1, RP11-140L24.3, MTLN

Transcription factor: MTERF4 (mitochondrial transcription termination factor 4)
